# lower respiratory tract disease

Organism: Drosophila melanogaster
Source: Alliance of Genome Resources disease annotations
Further genes annotated only to more specific terms: 792

A respiratory system disease which involves the lower respiratory tract.

Associated genes (2):
- PGRP-LE (Peptidoglycan recognition protein LE): implicated, CEA (P{UAS-PGRP-LE.FLAG}unspecified) PMID:33826881
- PGRP-LC (Peptidoglycan recognition protein LC): implicated, CEA (P{UAS-PGRP-LC.x}unspecified) PMID:33826881

Identifier: DOID:0050161
Parent terms: is a respiratory system disease
Child terms with annotated genes: bronchial disease (463); pleural disease (42); lung disease (775)
